Human immunodeficiency virus Trans-activation response element (HIV TAR RNA element)
Therapeutic Target Database, clinical trial target

Synonyms: HIV TAR element
Class: mRNA target

Drugs by highest clinical status
Phase 2: HGTV43
